Regulator: E2f8 (E2F transcription factor 8)
Organism: Mus musculus
Source: RegNetwork

Targets (1):
- E2f8 (E2F transcription factor 8)
